NEUROD2 (neuronal differentiation 2)
Homo sapiens, ChEA3 tissue library, breast

Content: genes co-expressed with the factor in samples of this tissue

Co-expressed genes (300):
KCNJ2, PRRG3, GMFB, PCDH9, HMGN1P34, ZNF302, OR6T1, USP17L12, RP11-569A2.2, SSTR2, FGF23, RPS6KA6, AC007677.2, ZNF121, CCNQP3, LDHAL6FP, NCALD, PSG2, BX072566.1, KLK4, KLK3, YWHAQP9, KCNJ3, CTC-559E9.13, SINHCAFP3,
KCNK6, RP11-235G24.2, CTD-2298J14.1, RPSAP48, RP11-22B23.2, HIGD1AP16, CH17-124M20.1, NABP1, RP11-58A11.2, RP11-38O23.4, MRPL20P1, DPPA4, NDUFB4P3, POTED, MRPS6P2, KCNJ6, LRRC69, AC006509.7, ZNG1C, GDPGP1, SLITRK4, PPIAL4G, CCL11, ATAD3C, NEDD4L,
CACNA1D, RP11-37J13.1, RPL19P14, HEPACAM, OR6M1, KCNJ15, NMD3P1, PRSS56, RP11-388M20.7, BTBD9, ZC3H8, AC074141.3, TNFSF13B, ASRGL1, PLEKHA3, AC013439.4, RIPOR2, CLDN22, RAD54L2, RAB12, MROH7, LCMT2, SLITRK5, OR7E25P, CDK2AP2P1,
CNNM2, TRIM13, BCORP1, RP11-484L7.1, RP11-44M6.3, NEUROD1, STAG2, CCDC34, CADM1, EFCC1, BTN3A2, BORCS8, C3orf62, PRR13P4, BTBD7P1, MARVELD2, ZNF419, RTF1, DALRD3, ZSCAN22, AC073065.3, BDP1P, RP11-354K4.1, MAS1, PHACTR1,
MAFF, RPLP0P2, SREK1IP1, ZPR1, DNMT3A, SP100, SHOX, RP4-814D15.1, RBM47, OR2C1, RP11-814E24.1, HNRNPA3P16, ZSWIM7, SOX11, SCIN, RNFT2, RP11-504G3.4, NKX3-1, ZNF585B, BLACE, ALOX15P2, MPC2, SLC4A1, PIPSL, HLA-V,
LENG9, COG8, YIPF4, EFNA5, BTF3P8, ZNF397, RPL21P5, GTF2IRD1P1, AC005752.10, NEUROD4, DNASE1, NMD3P2, SHLD2P2, RP11-430C7.2, GPR82, CHST12, RP11-290O12.1, USP8, OSBPL6, VDAC1P8, HNRNPA1P54, RP9P, CCDC180, SCLY, DOCK7,
DCP1A, AC133965.1, SCYL3, CTC-554D6.1, ZNF790, PSMG4, ZNF19, RP11-631M6.2, CYP21A2, SLC25A53, PPP3CA, GABRA2, PPM1K, SEPTIN7P2, NME1P1, NUCLEOLINP1, CIRSR, GPM6A, RP11-430C1.2, HLA-DQA1, RPS26, PIAS2, PARP11, PCBD2, FEM1A,
AP5S1, RP11-454F8.2, FRG1HP, KRT26, SCML2P1, RP11-574K11.27, LST1, SLC15A2, RPL5P17, FAM133DP, YAF2, GOLGA6L10, SPMIP5, RBFOX3, ANP32BP1, RAB6D, AL360294.1, RP11-324H7.1, RP11-44F14.1, PGM2L1, GRK4, PDK1, ONECUT3, NBPF9, RP4-814D15.2,
CFAP107, SLC15A1, RABL2B, TM4SF20, BCLAF1P1, AGBL3, HMGB1P21, ST8SIA1, AC026271.5, POLR3GL, ORAI2, CEP41, LDHC, RPL37A, PAQR8, P2RX6, TARM1, NRDE2, BBIP1, MC5R, CCDC13, OXA1L, TBC1D3I, ANKRD20A4P, GAD2,
RP1-296G17.3, AC016142.1, AC104981.1, AL133335.1, TTL, SLITRK2, GRPEL2P2, MSX1, FOXP2, RP11-451G4.2, EIF5B, SNRNP35, RAB6C-AS1, HOOK3, CNTNAP2, SNRPD1, ZNF26, POFUT4, ZNF285, PLEKHD1, GTF2H5, RPL7P25, TVP23A, RP11-462B18.1, KLK2,
CLCN3P1, MYCLP2, NUPR1, ADPGK, GPC2, KRTAP4-16, ING2, EME1, PCDHGA10, SLC5A12, AC007040.11, NDUFA9, DPP6, MYLK3, RP4-810F7.1, RP11-144A16.5, RPL7P60, QRSL1P2, RP11-228G3.1, SOST, RP11-179A10.2, PAQR7, INKA2, LGSN, FAM161B,
RAB3B, PIN4, OR52B2, MECOM, HMGB1P3, RPS15AP10, IGHMBP2, C9orf85, CCNB1IP1P1, VAX2, DRC12, ARL5AP4, RNF168, OPA3, LMBR1L, ADGRF2P, AC069154.4, TMEM138, EFCAB11, LYAR, HNRNPA1P40, ANKS6, FLYWCH1P1, RP11-278L15.4, RP11-841C19.4
